# neuronal action potential propagation

Organism: Bos taurus
Source: Gene Ontology annotations
Aspect: biological process
Evidence codes: IEA electronic annotation; ISA sequence alignment

The propagation of an action potential along an axon, away from the soma.

Genes annotated directly (2):
- CNTNAP1 (contactin associated protein 1): involved in, IEA
- FKBP1B (FKBP prolyl isomerase 1B): involved in, ISA PMID:12508222

Identifier: GO:0019227
Parent terms: is a nervous system process; is a action potential propagation; part of transmission of nerve impulse
